ovary stratum granulosum
Mus musculus, Alliance of Genome Resources curated wild-type expression

Identifier: EMAPA:35633
Parent terms: part of ovary follicle
Child terms with annotated genes: cumulus oophorus (50)
Aspect: anatomical structure

Genes expressed here (58):
- Sebox (SEBOX homeobox): (TS28, RT-PCR) PMID:18753614
- Amh (anti-Mullerian hormone): (TS28, immunohistochemistry) PMID:30759208
- Bicc1 (BicC family RNA binding protein 1): (TS28, RNA in situ) PMID:11231089
- Nek7 (NIMA (never in mitosis gene a)-related expressed kinase 7): (TS28, RNA in situ) PMID:11744387
- Ep300 (E1A binding protein p300): (TS28, immunohistochemistry) PMID:18351675
- Scn11a (sodium channel, voltage-gated, type XI, alpha): (TS28, RNA in situ) PMID:10623609
- Camk2a (calcium/calmodulin-dependent protein kinase II alpha): (TS28, immunohistochemistry) PMID:18351675
- Kdr (kinase insert domain protein receptor): (TS28, knock-in reporter) PMID:20848132
- Bmp6 (bone morphogenetic protein 6): (TS28, RNA in situ) PMID:2481605
- Fst (follistatin): (TS28, RNA in situ) PMID:7619733
- Lef1 (lymphoid enhancer binding factor 1): (TS28, immunohistochemistry) PMID:18351675
- Foxl2 (forkhead box L2): (TS28, RNA in situ) PMID:15059956; (TS28, immunohistochemistry) PMID:16840539; 1 more
- Serbp1 (serpine1 mRNA binding protein 1): (TS28, immunohistochemistry) PMID:23894536
- Inha (inhibin alpha): (TS28, RNA in situ) PMID:1373953
- Eif4enif1 (eukaryotic translation initiation factor 4E nuclear import factor 1): (TS28, immunohistochemistry) PMID:16343815
- Ly6k (lymphocyte antigen 6 family member K): (TS28, immunohistochemistry) PMID:20920470
- Foxj2 (forkhead box J2): (TS28, RNA in situ) PMID:11025217
- Cdc25c (cell division cycle 25C): (TS28, RNA in situ) PMID:7601309
- Gtf2a1 (general transcription factor II A, 1): (TS28, RT-PCR) PMID:16412700
- Tbp (TATA box binding protein): (TS28, RT-PCR) PMID:16412700
- Cdc25a (cell division cycle 25A): (TS28, RNA in situ) PMID:7635051
- Ptprv (protein tyrosine phosphatase receptor type V): (TS28, RNA in situ) PMID:8951793
- Esr1 (estrogen receptor 1 (alpha)): (TS28, RNA in situ) PMID:7592654
- Bsg (basigin): (TS28, RNA in situ) PMID:9559645
- Fshr (follicle stimulating hormone receptor): (TS28, RT-PCR) PMID:18753614
- Brd2 (bromodomain containing 2): (TS28, RNA in situ) PMID:9811568
- Nek6 (NIMA (never in mitosis gene a)-related expressed kinase 6): (TS28, RNA in situ) PMID:11744387
- Aurka (aurora kinase A): (TS28, RNA in situ) PMID:9205101
- Wnt11 (WNT family member 11): (TS28, immunohistochemistry) PMID:18351675
- Nfatc1 (nuclear factor of activated T cells, cytoplasmic, calcineurin dependent 1): (TS28, immunohistochemistry) PMID:18351675
- Inhbb (inhibin beta-B): (TS28, RNA in situ) PMID:7619733; (TS28, RNA in situ) PMID:1373953
- Trim25 (tripartite motif-containing 25): (TS28, RNA in situ) PMID:7592654
- Kpna2 (karyopherin subunit alpha 2): (TS28, RNA in situ) PMID:17452023
- Pde11a (phosphodiesterase 11A): (TS28, immunohistochemistry) PMID:33127481
- Chtf18 (CTF18, chromosome transmission fidelity factor 18): (TS28, immunohistochemistry) PMID:18250106
- Vegfa (vascular endothelial growth factor A): (TS28, knock-in reporter) PMID:10433823
- Cdc25b (cell division cycle 25B): (TS28, RNA in situ) PMID:7601309
- Nr5a1 (nuclear receptor subfamily 5, group A, member 1): (TS28, RNA in situ) PMID:8413309
- Cd99l2 (CD99 antigen-like 2): (TS28, RNA in situ) PMID:12706889
- Inhba (inhibin beta-A): (TS28, RNA in situ) PMID:7619733
- Lrp6 (low density lipoprotein receptor-related protein 6): (TS28, immunohistochemistry) PMID:18351675
- Gtf2a1l (general transcription factor IIA, 1-like): (TS28, RT-PCR) PMID:16412700
- Cebpd (CCAAT/enhancer binding protein delta): (TS28, immunohistochemistry) PMID:18351675
- Timp4 (tissue inhibitor of metalloproteinase 4): (TS28, RNA in situ) PMID:12151094
- Stk10 (serine/threonine kinase 10): (TS28, RNA in situ) PMID:8956278
- Tbpl1 (TATA box binding protein-like 1): (TS28, RT-PCR) PMID:16412700
- Ksr1 (kinase suppressor of ras 1): (TS28, immunohistochemistry) PMID:12133899
- Tmem184a (transmembrane protein 184a): (TS28, immunohistochemistry) PMID:18321981; (TS28, RNA in situ) PMID:18321981
- Akt1 (Akt serine/threonine kinase 1): (TS28, immunohistochemistry) PMID:18351675
- Wnt2 (WNT family member 2): (TS28, immunohistochemistry) PMID:18351675
- Bcl2l10 (Bcl2-like 10): (TS28, RNA in situ) PMID:9829980
- Wnt5a (WNT family member 5A): (TS28, immunohistochemistry) PMID:18351675
- Sirt1 (sirtuin 1): (TS28, immunohistochemistry) PMID:12482959
- Vps26a (VPS26 retromer complex component A): (TS28, RNA in situ) PMID:1638986
- Ccnb2 (cyclin B2): (TS28, RNA in situ) PMID:8375336
- Pabpc1 (poly(A) binding protein, cytoplasmic 1): (TS28, immunohistochemistry) PMID:30302808
- Ccnb1 (cyclin B1): (TS28, RNA in situ) PMID:1280449
- Tbpl2 (TATA box binding protein like 2): (TS28, RT-PCR) PMID:16412700

Further genes annotated to more specific terms (38):
Amfr, Arf6, B4galt2, Bbs7, Camta1, Cpt1b, Cyp19a1, Elavl2, Esr2, Folr1, H2az1, Lep, Lrrc17, Mpg, Ncoa2, Nlrp2, Ocln, Prlr, Rab23, Rhbdf1, Rnf24, Rpl19, Slc19a1, Slc39a10, Slc46a1,
Slc6a19, Slc6a4, Slc7a6, Stat3, Tgfbr3, Tjp1, Tlr2, Tlr4, Tph1, Unc5c, Upf1, Yap1, Zfp69
